hypotrichosis
Xenopus tropicalis, Alliance of Genome Resources disease annotations

A hair disease that is characterized by sparse hair on the scalp resulting from abnormal hair follicle development and has material basis in mutations in proteins involved in hair growth, division or proliferation of cells within hair follicles.

Identifier: DOID:4535
Synonyms: Hypotrichoses
Parent terms: is a hair disease
Child terms with annotated genes: autosomal recessive congenital ichthyosis 11 (1); hypotrichosis 15 (1); diphthamide deficiency syndrome (3); hypotrichosis 14 (1); Nicolaides-Baraitser syndrome (2); hypotrichosis 1 (2); hypotrichosis 3 (3); hypotrichosis 5 (1); hypotrichosis 6 (1); hypotrichosis 7 (1); hypotrichosis 8 (1); hypotrichosis 11 (1); hypotrichosis 12 (1); hypotrichosis 13 (3); congenital hypotrichosis with juvenile macular dystrophy (1); hypotrichosis-lymphedema-telangiectasia syndrome (1); autosomal recessive woolly hair 3 (4); Schopf-Schulz-Passarge syndrome (1); hypohidrotic ectodermal dysplasia (8); alopecia (55)
Evidence codes: IEA electronic annotation

Associated genes (4):
- adam17 (ADAM metallopeptidase domain 17): implicated via orthology, IEA based on ADAM17 (Hsa)
- dsc3 (desmocollin 3): implicated via orthology, IEA based on DSC3 (Hsa)
- dsg1 (desmoglein 1): implicated via orthology, IEA based on DSG4 (Hsa), Dsg4 (Rno)
- poc1a (POC1 centriolar protein A): implicated via orthology, IEA based on POC1A (Hsa)

Further genes annotated to more specific terms (80):
- odc1 (ornithine decarboxylase 1)
- sox18 (SRY-box 18)
- apcdd1 (adenomatosis polyposis coli down-regulated 1)
- lpar6 (lysophosphatidic acid receptor 6)
- tpmt (thiopurine S-methyltransferase)
- lef1 (lymphoid enhancer binding factor 1)
- kdf1 (keratinocyte differentiation factor 1)
- krt78.4 (keratin 78, gene 4)
- hdac7 (histone deacetylase 7)
- kdm4c (lysine (K)-specific demethylase 4C)
- krt17 (keratin 17)
- srebf1 (sterol regulatory element binding transcription factor 1)
- foxn1 (forkhead box N1)
- LOC100495333 (serine protease 27)
- prss8 (serine protease 8)
- kdm4b (lysine (K)-specific demethylase 4B)
- rbm28 (RNA binding motif protein 28)
- ar (androgen receptor)
- hdac1 (histone deacetylase 1)
- rpl21 (ribosomal protein L21)
- mbtps2 (membrane bound transcription factor peptidase, site 2)
- bdnf (brain-derived neurotrophic factor)
- il18 (interleukin 18 gene 1)
- krt54 (keratin 54)
- mhc1-uaa (major histocompatibility complex, class I, UA alpha chain)
- dph2 (diphthamide biosynthesis 2)
- vdr (vitamin D receptor)
- wnt10a (Wnt family member 10A)
- trpv3 (transient receptor potential cation channel, subfamily V, member 3)
- mhc1-uca (major histocompatibility complex, class 1, UC alpha chain)
- krt78 (keratin 78, gene 1)
- smarca4 (SWI/SNF related BAF chromatin remodeling complex subunit ATPase 4)
- ahsg (alpha-2-HS-glycoprotein)
- st14 (suppression of tumorigenicity 14)
- esr2 (estrogen receptor 2)
- mx1 (MX dynamin-like GTPase 1)
- ehmt2 (euchromatic histone-lysine N-methyltransferase 2)
- lipi (lipase, member I)
- eps8l3 (EPS8-like 3)
- antxr1 (ANTXR cell adhesion molecule 1)
- traf6 (TNF receptor associated factor 6)
- ednra (endothelin receptor type A)
- kdm5a (lysine demethylase 5A)
- eda (ectodysplasin A)
- c2h3orf52 (chromosome 2 C3orf52 homolog)
- igf1 (insulin like growth factor 1)
- ctla4 (cytotoxic T-lymphocyte associated protein 4)
- ptpn22 (protein tyrosine phosphatase non-receptor type 22)
- hdac2 (histone deacetylase 2)
- cldn1 (claudin 1)
- smarca2 (SWI/SNF related BAF chromatin remodeling complex subunit ATPase 2)
- mhc2-daa (major histocompatibility complex, class II, DA alpha)
- krt50 (keratin 50)
- dcaf17 (DDB1 and CUL4 associated factor 17)
- dnmt1 (DNA methyltransferase 1)
- htra1 (htra serine peptidase 1)
- krt55 (keratin 55)
- zpr1 (ZPR1 zinc finger)
- dph1 (diphthamide biosynthesis 1)
- edaradd (EDAR associated via death domain)
- mhc2-dab (major histocompatibility complex, class II, DA beta)
- htra4 (htra serine peptidase 4)
- ppp1cb (protein phosphatase 1, catalytic subunit, beta isozyme)
- notch4 (notch 4)
- edar (ectodysplasin A receptor)
- cdh3 (cadherin 3)
- dph5 (diphthamide biosynthesis 5)
- ikbkg (inhibitor of nuclear factor kappa B kinase subunit gamma)
- gja1 (gap junction protein alpha 1)
- alx4 (ALX homeobox 4)
- LOC116407951 (keratin-3, type I cytoskeletal 51 kDa-like)
- LOC100496716 (interleukin-18)
- kdm4a (lysine (K)-specific demethylase 4A)
- cchcr1 (coiled-coil alpha-helical rod protein 1)
- shoc2 (SHOC2 leucine-rich repeat scaffold protein)
- snrpe (small nuclear ribonucleoprotein polypeptide E)
- nfkbia (NFKB inhibitor alpha)
- lss (lanosterol synthase (2,3-oxidosqualene-lanosterol cyclase))
- kdm1a (lysine (K)-specific demethylase 1A)
- krt78.2 (keratin 78, gene 2)
